GO term: CHOP-C/EBP complex
Species: Mus musculus
Database: Gene Ontology annotations
Description: A heterodimeric protein complex that is composed of the transcription factor CHOP (GADD153) and a member of the C/EBP family of transcription factors.
Identifier: GO:0036488
Synonyms: CHOP-C/EBP dimer; CHOP-C/EBP heterodimer; GADD153-C/EBP complex
Parent terms: is a RNA polymerase II transcription regulator complex
Aspect: cellular component
Evidence codes: IBA biological aspect of ancestor; IEA electronic annotation; IPI physical interaction; ISO sequence orthology

Genes annotated directly (3):
- Cebpa (CCAAT/enhancer binding protein alpha): part of, ISO; IEA
- Cebpb (CCAAT/enhancer binding protein beta): part of, ISO; IEA
- Ddit3 (DNA-damage inducible transcript 3): part of, IPI with UniProtKB:P21272 PMID:1547942; IBA; ISO; IEA
